Disease: hypohidrotic ectodermal dysplasia
Species: Homo sapiens
Database: Alliance of Genome Resources disease annotations
Description: An ectodermal dysplasia that is characterized by malformation of ectodermal (skin, hair, teeth and sweat glands) structures including hypotrichosis (sparseness of scalp and body hair), hypohidrosis (reduced ability to sweat), and hypodontia (congenital absence of teeth).
Identifier: DOID:14793
Parent terms: is a hypohidrosis; is a anodontia; is a ectodermal dysplasia; is a hypotrichosis
Child terms with annotated genes: ectodermal dysplasia and immune deficiency (2); ectodermal dysplasia 15 (1); ectodermal dysplasia 12 (1); ectodermal dysplasia 11A (1); ectodermal dysplasia 11B (1); ectodermal dysplasia 10A (1); ectodermal dysplasia 1 (1); ectodermal dysplasia 10B (1)
Evidence codes: IAGP association of genotype and phenotype; IEA electronic annotation

Associated genes (5):
- EDARADD (EDAR associated via death domain): implicated via orthology, IEA based on Edaradd (Rno)
- TRAF6 (TNF receptor associated factor 6): implicated via orthology, IEA based on Traf6 (Mmu)
- LEF1 (lymphoid enhancer binding factor 1): implicated, IAGP
- EDA (ectodysplasin A): implicated via orthology, IEA based on Eda (Mmu)
- EDAR (ectodysplasin A receptor): implicated via orthology, IEA based on Edar (Mmu)

Further genes annotated to more specific terms (4):
CST6, IKBKG, KDF1, NFKBIA
